regulation of apoptotic signaling pathway (GO:2001233)
Caenorhabditis elegans, WormEnrichr library GO Biological Process 2018

Set type: genes annotated to a Gene Ontology biological process

Genes (13):
Y113G7B.15, Y51A2D.1, R09F10.1, C32B5.7, rps-3, Y71H2AR.2, cpl-1, Y71H2AM.25, K02E7.10, Y51A2D.8, C32B5.13, tag-329, R07E3.1
